Organism: Arabidopsis thaliana
Source: Gene Ontology annotations
Aspect: biological process
Evidence codes: IMP mutant phenotype

Genes annotated directly (1):
- AT4G37180 (Homeodomain-like superfamily protein): acts upstream of or within, IMP PMID:26903506

Further genes annotated to more specific terms (14):
AP3, SUP, SEP3, AFO, JAG, HEN2, CSN5A, PI, NUB, ATX1, KNAT2, HEN4, HEN1, AP2

GO term: specification of plant organ identity
The regionalization process in which the identity of a plant organ primordium is specified. Identity is considered to be the aggregate of characteristics by which a structure is recognized.
Identifier: GO:0090701
Parent terms: is a regionalization; part of plant organ formation
Child terms with annotated genes: specification of floral organ identity (14)
